familial male-limited precocious puberty
Homo sapiens, Rat Genome Database disease ontology annotations

An endocrine system disease characterized by onset in early childhood of accelerated growth, early development of secondary sexual characteristics, and reduced adult height in males only that has material basis in heterozygous mutation in the LHCGR gene on chromosome 2p16.3.

Identifier: DOID:0111545
Synonyms: familial gonadotrophin-independent sexual precocity; familial gonadotropin-independent male-limited sexual precocity; familial gonadotropin-independent sexual precocity; familial precocious puberty; familial testotoxicosis; FMPP
Parent terms: is a autosomal dominant disease; is a Precocious Puberty
Evidence codes: EXP inferred from experiment; IAGP association of genotype and phenotype

Genes annotated directly (3):
- INHBB (inhibin subunit beta B): EXP from CTD PMID:16684832
- INHA (inhibin subunit alpha): EXP from CTD PMID:16684832
- LHCGR (luteinizing hormone/choriogonadotropin receptor): EXP from CTD PMID:16684832; IAGP from ClinVar; IAGP from OMIM
